pronuclear migration
Bos taurus, Gene Ontology annotations

The directed movement of the male and female pronuclei towards each other prior to their fusion.

Identifier: GO:0035046
Parent terms: is a nuclear migration; part of single fertilization
Aspect: biological process
Evidence codes: IMP mutant phenotype

Genes annotated directly (1):
- WASF1 (WASP family member 1): involved in, IMP PMID:15581863
